Organism: Xenopus laevis
Source: Gene Ontology annotations
Aspect: biological process
Evidence codes: IEA electronic annotation

Genes annotated directly (3):
- rplp2.L (ribosomal protein lateral stalk subunit P2 L homeolog): acts upstream of or within, IEA
- rplp2.S (ribosomal protein lateral stalk subunit P2 S homeolog): acts upstream of or within, IEA
- rplp2l.S (60s acidic ribosomal protein p2 like S homeolog): acts upstream of or within, IEA

Further genes annotated to more specific terms (10):
klhdc10.L, ltn1.L, nemf.L, pelo.L, skic8.L, trip4.L, usp10.L, usp10.S, znf598.L, znf598.S

GO term: cytoplasmic translational elongation
The successive addition of amino acid residues to a nascent polypeptide chain during protein biosynthesis in the cytoplasm.
Identifier: GO:0002182
Parent terms: is a translational elongation; part of cytoplasmic translation
Child terms with annotated genes: rescue of stalled cytosolic ribosome (10); CAT tailing (1)
